# LA16c-325D7.2

Organism: Homo sapiens
Source: miEAA, NPInter mature

microRNAs (1):
- hsa-miR-106a-3p
